# WP481 Insulin Signaling

Organism: Homo sapiens
Source: miEAA, miRWalk Pathways mature

microRNAs (190):
hsa-let-7a-5p hsa-let-7b-5p hsa-let-7c-5p hsa-let-7d-5p hsa-let-7e-5p hsa-let-7g-5p hsa-let-7i-5p hsa-miR-1-3p hsa-miR-100-5p hsa-miR-101-3p hsa-miR-103a-3p hsa-mir-106a hsa-mir-106b hsa-miR-106b-3p hsa-miR-106b-5p hsa-miR-107 hsa-miR-10a-5p hsa-miR-10b-5p hsa-miR-122-5p hsa-miR-1226-3p hsa-miR-1226-5p hsa-miR-1229-3p hsa-miR-124-3p hsa-miR-125a-5p hsa-miR-125b-5p
hsa-miR-126-3p hsa-miR-1260b hsa-miR-1262 hsa-miR-127-3p hsa-miR-128-3p hsa-miR-129-1-3p hsa-miR-1296-5p hsa-miR-1301-3p hsa-miR-130b-3p hsa-miR-130b-5p hsa-miR-132-3p hsa-miR-133a-3p hsa-miR-133b hsa-miR-138-5p hsa-miR-139-5p hsa-miR-140-3p hsa-miR-141-3p hsa-miR-142-3p hsa-miR-143-3p hsa-miR-144-3p hsa-miR-145-5p hsa-miR-148a-3p hsa-miR-148b-3p hsa-miR-149-3p hsa-miR-149-5p
hsa-miR-151a-3p hsa-miR-152-3p hsa-miR-153-3p hsa-miR-155-5p hsa-miR-15a-5p hsa-miR-15b-3p hsa-miR-15b-5p hsa-miR-16-5p hsa-miR-17-3p hsa-miR-17-5p hsa-miR-181a-5p hsa-miR-181b-5p hsa-miR-181d-5p hsa-miR-182-5p hsa-miR-183-5p hsa-miR-184 hsa-miR-185-5p hsa-miR-186-5p hsa-miR-18a-3p hsa-miR-18a-5p hsa-miR-191-5p hsa-miR-1914-5p hsa-miR-192-5p hsa-miR-193b-3p hsa-miR-194-5p
hsa-miR-196a-5p hsa-miR-197-3p hsa-miR-199a-3p hsa-miR-199a-5p hsa-miR-19a-3p hsa-miR-19b-3p hsa-miR-200a-3p hsa-miR-200b-3p hsa-miR-200c-3p hsa-miR-203a-3p hsa-miR-204-5p hsa-miR-205-5p hsa-miR-20a-5p hsa-miR-21-5p hsa-miR-210-3p hsa-miR-214-3p hsa-miR-215-5p hsa-miR-216a-5p hsa-miR-217-5p hsa-miR-218-5p hsa-miR-22-3p hsa-miR-221-3p hsa-miR-222-3p hsa-miR-223-3p hsa-miR-23a-3p
hsa-miR-23b-3p hsa-miR-24-2-5p hsa-miR-24-3p hsa-miR-25-3p hsa-miR-26a-5p hsa-miR-26b-5p hsa-miR-27a-3p hsa-miR-27b-3p hsa-miR-28-5p hsa-miR-296-3p hsa-miR-29a-3p hsa-miR-29b-3p hsa-miR-29c-3p hsa-miR-302a-3p hsa-miR-302b-3p hsa-miR-302c-3p hsa-miR-302d-3p hsa-miR-30a-5p hsa-miR-30b-5p hsa-miR-30c-5p hsa-miR-30e-5p hsa-miR-31-5p hsa-miR-3157-5p hsa-miR-32-5p hsa-miR-320a-3p
hsa-miR-320b hsa-miR-324-3p hsa-miR-324-5p hsa-miR-326 hsa-miR-330-3p hsa-miR-330-5p hsa-miR-331-3p hsa-miR-335-5p hsa-miR-339-5p hsa-miR-33a-5p hsa-miR-342-3p hsa-miR-346 hsa-miR-34a-5p hsa-miR-362-3p hsa-miR-370-3p hsa-miR-374b-5p hsa-miR-375-3p hsa-miR-376a-3p hsa-miR-376c-3p hsa-miR-378a-3p hsa-miR-383-5p hsa-miR-421 hsa-miR-423-3p hsa-miR-423-5p hsa-miR-424-5p
hsa-miR-425-5p hsa-miR-429 hsa-miR-433-3p hsa-miR-451a hsa-miR-455-3p hsa-miR-483-5p hsa-miR-484 hsa-miR-489-3p hsa-miR-494-3p hsa-miR-497-5p hsa-miR-503-5p hsa-miR-505-3p hsa-miR-505-5p hsa-miR-519a-3p hsa-miR-519c-3p hsa-miR-519d-3p hsa-miR-520b-3p hsa-miR-615-3p hsa-miR-625-3p hsa-miR-652-3p hsa-miR-671-5p hsa-miR-7-5p hsa-miR-708-5p hsa-miR-744-5p hsa-miR-760
hsa-miR-766-3p hsa-miR-769-3p hsa-miR-769-5p hsa-miR-877-3p hsa-miR-877-5p hsa-miR-9-5p hsa-miR-92a-1-5p hsa-miR-92a-3p hsa-miR-92b-3p hsa-miR-93-3p hsa-miR-93-5p hsa-miR-96-5p hsa-miR-98-5p hsa-miR-99a-5p hsa-miR-99b-5p
